Organism: Bos taurus
Source: Gene Ontology annotations
Aspect: biological process
Evidence codes: IEA electronic annotation; ISS sequence or structural similarity

Genes annotated directly (1):
- HSPA9 (heat shock protein family A (Hsp70) member 9): involved in, ISS; IEA

Further genes annotated to more specific terms (42):
A0AAF6ZDH4, ADIPOQ, ANXA1, APCS, ASCL2, BCL6, BMP4, CCL3, CD69, CTLA4, FBXW7, FOXJ1, FOXP3, FSTL3, GLI3, GPR137, GPR137B, GPR55, HOXA7, IHH, IL4, IRF1, JAK3, LOXL3, LRRC17,
LTF, MYC, QKI, RC3H1, RC3H2, SMAD7, SOCS1, SOCS5, STAC2, TBX21, TCTA, TMEM131L, TMEM176A, TMEM178A, TSC22D1, ZC3H12A, ZC3H8

GO term: negative regulation of hemopoiesis
Any process that stops, prevents or reduces the frequency, rate or extent of hemopoiesis.
Identifier: GO:1903707
Synonyms: down regulation of blood cell biosynthesis; down regulation of blood cell formation; down regulation of haemopoiesis; down regulation of hematopoiesis; down regulation of hemopoiesis; down-regulation of blood cell biosynthesis
Parent terms: is a negative regulation of immune system process; is a negative regulation of cell development; is a negative regulation of multicellular organismal process; is a regulation of hemopoiesis
Regulates: negatively regulates hemopoiesis
Child terms with annotated genes: negative regulation of hematopoietic stem cell proliferation (1); negative regulation of leukocyte differentiation (41)
